positive regulation of extracellular matrix constituent secretion
Homo sapiens, Gene Ontology annotations

Any process that increases the rate, frequency, or extent of the controlled release of molecules that form the extracellular matrix, including carbohydrates and glycoproteins by a cell or a group of cells.

Identifier: GO:0003331
Parent terms: is a regulation of extracellular matrix constituent secretion; is a positive regulation of extracellular matrix organization; is a positive regulation of secretion by cell
Regulates: positively regulates extracellular matrix constituent secretion
Aspect: biological process
Evidence codes: IBA biological aspect of ancestor; IDA direct assay; IEA electronic annotation; IMP mutant phenotype; ISS sequence or structural similarity

Genes annotated directly (3):
- BMP2 (bone morphogenetic protein 2): involved in, ISS (part of cardiac jelly development; occurs in atrioventricular canal); IEA
- IER3IP1 (immediate early response 3 interacting protein 1): involved in, IMP PMID:33122427; IBA
- RGCC (regulator of cell cycle): acts upstream of, IDA PMID:19158077
